protein depropionylation
Homo sapiens, Gene Ontology annotations

The removal of a propionyl group from a residue in a peptide or protein.

Identifier: GO:0106230
Parent terms: is a protein deacylation
Aspect: biological process
Evidence codes: ISS sequence or structural similarity

Genes annotated directly (2):
- SIRT1 (sirtuin 1): involved in, ISS
- SIRT7 (sirtuin 7): involved in, ISS
